# HP_APNEIC_EPISODES_IN_INFANCY

Organism: Homo sapiens
Source: MSigDB 2026.2.Hs, Human Phenotype Ontology

Apneic episodes in infancy. Recurrent episodes of apnea occurring during infancy. [https://orcid.org/0000-0002-0736-9199]

Members (15):
ACADSB, HACD1, IBA57, SGSM3, PLA2G6, FGF13, NDUFS8, NFU1, RBMX, FBP1, WSB2, CC2D2A, SCN4A, SCN5A, NACC1

Exact source: HP:0005949
